Compound: WAY-323011
Species: Homo sapiens
Database: Probes & Drugs

Targets (6):
- RAB9A (RAB9A, member RAS oncogene family): biochemical pActivity 5.4
- ALDH1B1 (aldehyde dehydrogenase 1 family member B1): biochemical pActivity 6.8
- ALDH2 (aldehyde dehydrogenase 2 family member): biochemical pActivity 7.17
- ALDH1A2 (aldehyde dehydrogenase 1 family member A2): biochemical pActivity 6.89
- ALDH1A3 (aldehyde dehydrogenase 1 family member A3): biochemical pActivity 6.77
- ALDH1A1 (aldehyde dehydrogenase 1 family member A1): biochemical pActivity 6.77
